Gene list: jazf1
Species: Homo sapiens
Database: Harmonizome dataset GeneRIF Biological Term Annotations
Description: JAZF zinc finger 1. This gene encodes a nuclear protein with three C2H2-type zinc fingers, and functions as a transcriptional repressor. Chromosomal aberrations involving this gene are associated with endometrial stromal tumors. Alternatively spliced variants which encode different protein isoforms have been described; however, not all variants have been fully characterized [provided by RefSeq, Jul 2008] (NCBI Entrez Gene Database, 221895)
Set type: biological term
Association: gene-biological term associations from literature-supported statements describing functions of genes
Measurement: association by literature curation

Genes (11):
BCL11A, BLTP3A, IL10, JAZF1, NEWENTRY, PHF1, PRDM1, PXK, SUZ12, TNIP1, YWHAE
